snRNA-activating protein complex
Drosophila melanogaster, Gene Ontology annotations

A protein complex that recognizes the proximal sequence element of RNA polymerase II and III snRNA promoters.

Identifier: GO:0019185
Synonyms: SNAPc
Parent terms: is a transcription regulator complex
Aspect: cellular component
Evidence codes: IBA biological aspect of ancestor; IDA direct assay; IPI physical interaction

Genes annotated directly (3):
- Pbp95 (PSEA-binding protein 95kD): part of, IDA PMID:18948103; IPI with Pbp45 PMID:19556241; IPI with Pbp49 PMID:19556241; IDA PMID:20212087; 1 more
- Pbp45 (PSEA-binding protein 45kD): part of, IDA PMID:18948103; IPI with Pbp95 PMID:19556241; IDA PMID:20212087; IBA
- Pbp49 (PSEA-binding protein 49kD): part of, IDA PMID:18948103; IPI with Pbp95 PMID:19556241; IDA PMID:20212087; IBA
